Organism: Caenorhabditis elegans
Source: WormEnrichr library Coexpression Predicted GO Biological Process 2018
Set type: genes predicted for the term from their co-expression with genes already linked to it

Genes (105):
acin-1 act-2 apc-11 ari-1.2 asd-1 baf-1 bir-1 bub-3 bud-31 cdk-1 cdl-1 cdt-1 cec-4 ced-9 ceh-39 cir-1 cks-1 cpf-2 crn-1 cyb-1 cyk-4 cyn-10 dpff-1 dpy-30 dscc-1
efl-1 eme-1 F33H2.3 F49C12.11 flh-3 fndc-1 fzy-1 gfl-1 gtf-2F2 ham-3 hcp-6 hda-3 hel-1 his-72 hlh-2 hpl-2 hrpa-1 kbp-2 kle-2 lin-37 lin-53 lin-54 lin-65 lsm-1 lsm-4
mcm-10 mcm-7 mdf-2 mis-12 mog-2 mrg-1 npp-18 nrde-3 pbrm-1 pcn-1 pig-1 pmlr-1 pola-1 pqbp-1.1 pri-1 ran-1 rbx-1 repo-1 rfc-2 rfc-3 rnp-2 rnp-3 rnp-4 rnp-7 rpa-2
rpb-7 rsp-2 rsp-4 rsp-6 sas-6 sdc-1 set-1 sex-1 sftb-6 skp-1 smo-1 snfc-5 snr-2 snr-3 snr-4 snr-5 snr-6 snrp-3 sut-6 swan-1 swsn-2.2 T19H12.2 tba-1 tipn-1 top-1
ubc-3 unc-37 ung-1 wdr-5.1 zen-4

Gene set: mRNA processing (GO:0006397)
